GO term: L-ornithine import across plasma membrane
Species: Mus musculus
Database: Gene Ontology annotations
Description: The directed movement of L-ornithine from outside of a cell, across the plasma membrane and into the cytosol.
Identifier: GO:0097640
Synonyms: L-ornithine import into cell
Parent terms: is a amino acid import across plasma membrane; is a L-ornithine transmembrane transport
Aspect: biological process
Evidence codes: IDA direct assay; IEA electronic annotation; ISO sequence orthology

Genes annotated directly (2):
- Slc7a2 (solute carrier family 7 (cationic amino acid transporter, y+ system), member 2): acts upstream of or within, IDA PMID:8195186
- Slc7a3 (solute carrier family 7 (cationic amino acid transporter, y+ system), member 3): involved in, IEA; ISO
